Organism: Mus musculus
Source: Gene Ontology annotations
Aspect: biological process
Evidence codes: IEA electronic annotation; ISO sequence orthology

Genes annotated directly (1):
- Cfl1 (cofilin 1, non-muscle): involved in, ISO; IEA

GO term: positive regulation of protein localization to cell leading edge
Any process that activates or increases the frequency, rate or extent of protein localization to cell leading edge.
Identifier: GO:1905873
Synonyms: positive regulation of protein localisation in cell leading edge; positive regulation of protein localisation to cell leading edge; positive regulation of protein localization in cell leading edge; up regulation of protein localisation in cell leading edge; up regulation of protein localisation to cell leading edge; up regulation of protein localization in cell leading edge
Parent terms: is a positive regulation of protein localization; is a regulation of protein localization to cell leading edge
Regulates: positively regulates protein localization to cell leading edge
